Organism: Homo sapiens
Source: Alliance of Genome Resources disease annotations
Evidence codes: IAGP association of genotype and phenotype

Associated genes (1):
- NCAPH (non-SMC condensin I complex subunit H): implicated, IAGP

Disease: primary autosomal recessive microcephaly 23
A primary autosomal recessive microcephaly that has material basis in homozygous mutation in the NCAPH gene on chromosome 2q11.
Identifier: DOID:0051034
Synonyms: MCPH23
Parent terms: is a autosomal recessive primary microcephaly
